# autosomal recessive congenital ichthyosis 2

Organism: Rattus norvegicus
Source: Alliance of Genome Resources disease annotations
Evidence codes: IEA electronic annotation

An autosomal recessive congenital ichthyosis characterized by fine scales on the scalp, face, trunk and limbs, marked palmoplantar hyperlinearity, hyperkeratosis, acanthosis, mild hypergranulosis and thickened stratum corneum that has material basis in homozygous or compound heterozygous mutation in the ALOX12B gene on chromosome 17p13.

Associated genes (1):
- Alox12b (arachidonate 12-lipoxygenase, 12R type): implicated via orthology, IEA based on ALOX12B (Hsa)

Identifier: DOID:0060710
Synonyms: ALOX12B-RELATED CONDITION; ARCI2; COLLODION BABY, SELF-HEALING; ichthyosiform erythroderma, BROCQ congenital, nonbullous form; NCIE1; Nonbullous congenital ichthyosiform erythroderma 1
Parent terms: is a autosomal recessive congenital ichthyosis
